# cytosolic large ribosomal subunit

Organism: Pseudomonas aeruginosa PAO1
Source: Gene Ontology annotations
Aspect: cellular component
Evidence codes: IBA biological aspect of ancestor; IEA electronic annotation

The large subunit of a ribosome located in the cytosol.

Genes annotated directly (1):
- rpmA (50S ribosomal protein L27): part of, IBA; IEA

Genes annotated directly: part of, IBA (30):
rplV, rplL, rplA, rplB, rplJ, rplQ, rplU, rplF, rplE, rplC, rpmJ1, rplP, rplI, rplM, rpmD, rplW, rplK, rplS, rplX, rpmI, rplT, PA4671, rpmF, rpmB, rpmC,
rplR, rpmG, rplD, rplN, rplO

Identifier: GO:0022625
Parent terms: is a large ribosomal subunit; part of cytosolic ribosome
